intracellular zinc ion homeostasis
Schizosaccharomyces pombe, Gene Ontology annotations

A homeostatic process involved in the maintenance of a steady state level of zinc ions within a cell.

Identifier: GO:0006882
Synonyms: cellular zinc ion homeostasis
Parent terms: is a intracellular monoatomic cation homeostasis; is a inorganic ion homeostasis
Aspect: biological process
Evidence codes: EXP inferred from experiment; IBA biological aspect of ancestor; IDA direct assay; IEA electronic annotation; IGI genetic interaction; IMP mutant phenotype; ISO sequence orthology; TAS traceable author statement

Genes annotated directly (11):
- cis4 (Golgi zinc importer, CDF family, Cis4): involved in, IMP PMID:18199682; IDA PMID:29529046; IEA; IBA
- izh2 (hemolysin-III family protein): involved in, IBA
- izh3 (hemolysin-III family protein): involved in, IBA
- loz1 (zf-C2H2 type transcription factor): involved in, IMP PMID:24003116
- sod1 (superoxide dismutase Sod1): involved in, IMP PMID:18072251
- zhf1 (ER zinc importer, CDF family, Zhf1): involved in, EXP PMID:12050156; IMP PMID:18637840; IBA
- zip2 (zinc transporter): involved in, ISO
- zip3 (ZIP zinc transporter 1): involved in, IBA
- zng1 (nucleotide-binding domain-containing protein CobW/HypB/UreG): involved in, TAS PMID:35584675
- zrg17 (Zn(2+) transporter Zrg17): involved in, IGI with cis4 PMID:18199682; IDA PMID:29529046
- zrt1 (high-affinity Zn(2+) transporter Zrt1): involved in, IMP PMID:18203864
